Organism: Mus musculus
Source: Gene Ontology annotations
Aspect: biological process
Evidence codes: IEA electronic annotation; IMP mutant phenotype; ISO sequence orthology; ISS sequence or structural similarity

Genes annotated directly (2):
- Ereg (epiregulin): involved in, ISS; ISO; IEA
- Ythdc1 (YTH domain containing 1): acts upstream of or within, IMP (occurs in oocyte) PMID:29799838

GO term: primary follicle stage
The stage in oogenesis when a single layer of cuboidal follicle cells surrounds the oocyte. The oocyte nucleus is large.
Identifier: GO:0048160
Synonyms: mammalian oogenesis stage 3
Parent terms: is a mammalian oogenesis stage
